Gene set: Terpenoid backbone biosynthesis
Species: Caenorhabditis elegans
Database: WormEnrichr library KEGG 2019
Set type: genes taking part in a curated pathway

Genes (17):
- fce-2 (CAAX prenyl protease 2)
- idi-1 (isopentenyl-diphosphate Delta-isomerase)
- fce-1 (CAAX prenyl protease 1 homolog)
- M01E11.1 (Protein-S-isoprenylcysteine O-methyltransferase)
- T01G1.4 (Alkyl transferase)
- fdps-1 (Farnesyl pyrophosphate synthase)
- hmgs-1 (Hydroxymethylglutaryl-CoA synthase)
- fntb-1 (Protein farnesyltransferase subunit beta)
- icmt-1 (Protein-S-isoprenylcysteine O-methyltransferase)
- fnta-1 (Protein farnesyltransferase/geranylgeranyltransferase type-1 subunit alpha)
- coq-1 (All trans-polyprenyl-diphosphate synthase PDSS1)
- Y48B6A.13 (Diphosphomevalonate decarboxylase)
- T02G5.7 (Acetyl-CoA C-acetyltransferase)
- F32D8.13 (Phosphomevalonate kinase)
- kat-1 (Acetyl-CoA acetyltransferase homolog, mitochondrial)
- hmgr-1 (3-hydroxy-3-methylglutaryl coenzyme A reductase)
- mvk-1 (GHMP kinase C-terminal domain-containing protein)
